Relations of Homo sapiens H3-4 in curated interaction databases, through Pathway Commons

H3-4 interacts with ABCC11 (IntAct/BioGRID) [PMID 30021884]; ABCF1 (IntAct/BioGRID) [PMID 30021884]; ACD (BIND) [PMID 16025112]; ACR (BIND) [PMID 15680324]; ADIPOQ (BIND) [PMID 15619633, 16025112]; ADNP (BioGRID) [PMID 20850016]; AFF1 (BioGRID) [PMID 21030982]; AHDC1 (BioGRID) [PMID 20850016]; AHNAK (IntAct/BioGRID) [PMID 30021884]; AIRE (BioGRID) [PMID 20953165]; AMPD3 (IntAct/BioGRID) [PMID 30021884]; ANKRD18A (IntAct/BioGRID) [PMID 30021884]; ANO4 (IntAct/BioGRID) [PMID 30021884]; ANP32A (BioGRID) [PMID 11163245]; AP1B1 (BIND) [PMID 15680324]; APAF1 (IntAct/BioGRID) [PMID 30021884]; APLF (BioGRID) [PMID 21211722, 27067600]; APOA1 (BIND) [PMID 15494311]; ARHGEF1 (IntAct/BioGRID) [PMID 30021884]; ARID3B (IntAct/BioGRID) [PMID 30021884]; ARPC4 (BIND) [PMID 15619633, 16025112]; ASCC2 (BIND) [PMID 15680324]; ASF1A (BIND/BioGRID/HPRD) [PMID 15664198, 17242207, 24209620]; ASF1B (BioGRID) [PMID 20953179, 21055984, 24209620]; ASH2L (BioGRID) [PMID 12482968, 21124902, 24793694].
H3-4 interacts with ASXL2 (BioGRID) [PMID 22713874, 23063713, 23431171]; ATAD2 (BioGRID) [PMID 20855524]; ATM (BIND) [PMID 15494311]; ATP5PO (BIND) [PMID 15680324]; AURKA (BioGRID) [PMID 19357306, 20603326, 21554500]; AURKB (IntAct/BioGRID) [PMID 20593489, 20663916, 21554500, 29340707]; BACH1 (IntAct/BioGRID) [PMID 30021884]; BAGE3 (BIND) [PMID 15680324]; BICD2 (IntAct/BioGRID) [PMID 30021884]; BID (BIND) [PMID 15680324]; BIK (BIND) [PMID 15680324]; BIRC2 (BIND) [PMID 15494311]; BIRC3 (BIND) [PMID 15494311]; BIRC5 (BioGRID) [PMID 23281010]; BMI1 (IntAct/BioGRID) [PMID 20850016, 34316702]; BPTF (BioGRID) [PMID 20850016, 20953165]; BRD1 (BioGRID) [PMID 27142060]; BRD7 (HPRD) [PMID 12489984]; BRPF3 (IntAct/BioGRID) [PMID 30021884]; BRWD1 (BIND) [PMID 15680324]; BSND (IntAct/BioGRID) [PMID 30021884]; BTF3 (BioGRID) [PMID 33644029]; C17orf49 (BioGRID) [PMID 20850016]; CACNB3 (BIND) [PMID 16025112]; CAMK2A (IntAct/BioGRID) [PMID 31980649].
H3-4 interacts with CAPN3 (IntAct/BioGRID) [PMID 30021884]; CASQ2 (IntAct/BioGRID) [PMID 30021884]; CBX1 (IntAct/BioGRID) [PMID 20850016, 21047797, 21888893, 22606318]; CBX2 (BioGRID) [PMID 20850016, 21047797]; CBX3 (IntAct/BioGRID) [PMID 20850016, 21047797, 21888893]; CBX4 (BioGRID) [PMID 12700765, 20850016]; CBX5 (IntAct/BioGRID) [PMID 15306854, 17884155, 18404153, 20850016, 21029866, 21047797 and 4 more]; CBX6 (IntAct/BioGRID) [PMID 21047797, 21282530]; CBX7 (BioGRID) [PMID 21047797]; CBX8 (BioGRID) [PMID 20850016, 21047797]; CCDC14 (BIND) [PMID 15619633, 16025112]; CCNA2 (BIND) [PMID 15494311]; CCND1 (BIND) [PMID 15494311]; CCND2 (BIND) [PMID 16025112]; CD81 (BioGRID) [PMID 23463506]; CD82 (BIND) [PMID 15494311]; CDC26 (IntAct/BioGRID) [PMID 30021884]; CDC73 (BioGRID) [PMID 27462432]; CDCA3 (BIND) [PMID 16025112]; CDH1 (BIND) [PMID 16025112]; CDH13 (BIND) [PMID 16025112]; CDK13 (IntAct/BioGRID) [PMID 30021884]; CDK4 (BIND) [PMID 16025112]; CDKN1B (BIND) [PMID 16025112]; CDYL (BioGRID) [PMID 20850016].
H3-4 interacts with CDYL2 (BioGRID) [PMID 20850016]; CELSR1 (BIND) [PMID 15680324]; CENPE (BIND) [PMID 15494311]; CENPN (BIND) [PMID 16025112]; CEP290 (IntAct/BioGRID) [PMID 30021884]; CEP295NL (IntAct/BioGRID) [PMID 30021884]; CFAP298 (BIND) [PMID 15680324]; CFAP43 (IntAct/BioGRID) [PMID 30021884]; CHAF1A (BioGRID) [PMID 20850016]; CHAF1B (BioGRID) [PMID 20850016, 20953179]; CHAMP1 (BioGRID) [PMID 20850016]; CHD1 (BioGRID) [PMID 20850016]; CHD4 (BioGRID) [PMID 20850016, 22749909, 25247294]; CHD5 (BioGRID) [PMID 25247294]; CHD6 (BioGRID) [PMID 20850016]; CLASP2 (BIND) [PMID 15619633, 16025112]; COPRS (BioGRID) [PMID 18404153]; CREB1 (IntAct/BioGRID) [PMID 25609649]; CREBBP (BioGRID) [PMID 11163245, 27934968]; CRYZL1 (BIND) [PMID 15680324]; CSNK1E (BIND) [PMID 15680324]; CSTF3 (BIND) [PMID 15494311]; CTBP1 (BioGRID) [PMID 12700765]; CTBP2 (BioGRID) [PMID 12700765]; CTDSPL (BIND) [PMID 15619633, 16025112].
H3-4 interacts with CTF1 (BIND) [PMID 16025112]; CTSD (BIND) [PMID 15494311]; CXCL10 (BIND) [PMID 15494311]; CXCL8 (BIND) [PMID 15494311]; CYB5R3 (BIND) [PMID 15680324]; DAXX (BioGRID) [PMID 25416818, 28497778, 29084956]; DCAF1 (BioGRID) [PMID 24360965]; DCN (BIND) [PMID 16025112]; DCUN1D3 (IntAct/BioGRID) [PMID 30021884]; DDB2 (BIND) [PMID 15494311]; DDX10 (IntAct/BioGRID) [PMID 30021884]; DDX11 (BIND) [PMID 16025112]; DECR2 (BIND) [PMID 16025112]; DEK (BioGRID) [PMID 20850016]; DENND3 (IntAct/BioGRID) [PMID 30021884]; DEPDC5 (BIND) [PMID 15680324]; DIDO1 (BioGRID) [PMID 20850016]; DLG2 (BIND) [PMID 15494311]; DMC1 (BIND) [PMID 15680324]; DMD (IntAct/BioGRID) [PMID 30021884]; DNAH10 (IntAct/BioGRID) [PMID 30021884]; DNAH5 (IntAct/BioGRID) [PMID 30021884]; DNAJC28 (BIND) [PMID 15680324]; DNMT1 (BioGRID) [PMID 26065575, 30104358]; DNTTIP2 (HPRD) [PMID 12786946].
H3-4 interacts with DOCK3 (IntAct/BioGRID) [PMID 30021884]; DOT1L (BioGRID) [PMID 22619169]; DPF2 (BioGRID) [PMID 23281010]; DPF3 (BioGRID) [PMID 27402533]; DPY30 (BioGRID) [PMID 20850016]; DSCAM (BIND) [PMID 15680324]; DYNC1I1 (IntAct/BioGRID) [PMID 30021884]; DYRK2 (HPRD) [PMID 9748265]; EED (BioGRID) [PMID 20974918]; EGFR (HPRD) [PMID 12577067]; EHD1 (BIND) [PMID 15494311]; EHMT1 (BioGRID) [PMID 12700765]; EHMT2 (BioGRID/HPRD) [PMID 12700765, 17540172]; EIF4A3 (IntAct/BioGRID) [PMID 23084401]; EIF4ENIF1 (BIND) [PMID 15680324]; ELK4 (IntAct/BioGRID) [PMID 31980649]; ELMO3 (IntAct/BioGRID) [PMID 30021884]; EML5 (IntAct/BioGRID) [PMID 30021884]; EMSY (BioGRID) [PMID 20850016]; ENO2 (BIND) [PMID 16025112]; EP300 (BIND/BioGRID) [PMID 10607594, 11163245, 15664194, 15680324, 25728767, 25818647]; EPHA3 (BIND) [PMID 15619633, 16025112]; EPRS1 (IntAct/BioGRID) [PMID 30021884]; ERAP1 (BioGRID) [PMID 23281010]; ERC1 (BIND) [PMID 16025112].
H3-4 interacts with EVA1C (BIND) [PMID 15680324]; EXOG (IntAct/BioGRID) [PMID 30021884]; EZH2 (BioGRID) [PMID 21078963, 21190999, 24457600]; FAM234A (BIND) [PMID 16025112]; FBXO7 (BIND) [PMID 15680324]; FBXO8 (BIND) [PMID 15494311]; FDXACB1 (IntAct/BioGRID) [PMID 30021884]; FGF2 (BIND) [PMID 15494311]; FGF4 (BIND) [PMID 15494311]; FHIT (BIND) [PMID 15619633, 16025112]; FLI1 (BIND) [PMID 15494311]; FLRT1 (BIND) [PMID 15494311]; FOSL1 (BIND) [PMID 15494311]; FOXA1 (HPRD) [PMID 11864602]; GADD45A (HPRD) [PMID 10022855]; GAL (BIND) [PMID 15494311]; GAL3ST1 (BIND) [PMID 15680324]; GAP43 (BIND) [PMID 15619633, 16025112]; GAPDH (BIND) [PMID 16025112]; GART (BIND) [PMID 15680324]; GATAD1 (IntAct/BioGRID) [PMID 20850016, 30021884]; GET1 (BIND) [PMID 15680324]; GJB1 (BIND) [PMID 16025112]; GLYR1 (BioGRID) [PMID 20850016]; GP6 (IntAct/BioGRID) [PMID 30021884].
H3-4 interacts with GPS1 (BIND) [PMID 15680324]; GSG1 (BIND) [PMID 16025112]; GSTP1 (BIND) [PMID 15494311]; GTF2H1 (BIND) [PMID 15494311]; GTF3C4 (HPRD) [PMID 10523658]; H1-0 (IntAct/BioGRID) [PMID 30021884]; H1-1 (IntAct/BioGRID/HPRD) [PMID 11266453, 30021884]; H1-10 (IntAct/BioGRID) [PMID 30021884]; H1-2 (IntAct/BioGRID) [PMID 30021884]; H1-4 (IntAct/BioGRID) [PMID 30021884]; H1-5 (IntAct/BioGRID/HPRD) [PMID 11266453, 30021884]; H2AB1 (HPRD) [PMID 11266453]; H2AB2 (HPRD) [PMID 11266453]; H2AB3 (HPRD) [PMID 11266453]; H2AC12 (IntAct/BioGRID) [PMID 30021884]; H2AC14 (IntAct/BioGRID) [PMID 30021884]; H2AC20 (IntAct/BioGRID/HPRD) [PMID 12786946, 30021884]; H2AC21 (IntAct/BioGRID) [PMID 30021884]; H2AC25 (BioGRID) [PMID 22606318]; H2AC4 (IntAct/DIP/BioGRID) [PMID 20498094, 30021884]; H2AC8 (IntAct/DIP/BioGRID) [PMID 20498094, 30021884]; H2AX (IntAct/BioGRID) [PMID 20224553, 30021884]; H2AZ1 (IntAct/BioGRID) [PMID 30021884]; H2BC11 (IntAct/DIP) [PMID 20498094]; H2BC12L (IntAct/BioGRID) [PMID 30021884].
H3-4 interacts with H2BC13 (IntAct/BioGRID) [PMID 30021884]; H2BC14 (IntAct/BioGRID) [PMID 30021884]; H2BC15 (IntAct/BioGRID) [PMID 30021884]; H2BC20P (IntAct/BioGRID) [PMID 30021884]; H2BC21 (IntAct/BioGRID/HPRD) [PMID 11266453, 12786946, 30021884]; H2BC5 (IntAct/BioGRID) [PMID 30021884]; H2BC9 (IntAct/BioGRID) [PMID 30021884]; H3C13 (IntAct) [PMID 30021884]; H3C14 (IntAct) [PMID 30021884]; H3C15 (IntAct) [PMID 30021884]; H4C1 (IntAct/DIP/BioGRID) [PMID 20498094, 20953179, 30021884]; H4C11 (IntAct/DIP/BioGRID) [PMID 20498094, 20953179, 30021884]; H4C12 (IntAct/DIP/BioGRID) [PMID 20498094, 20953179, 30021884]; H4C13 (IntAct/DIP/BioGRID) [PMID 20498094, 20953179, 30021884]; H4C14 (IntAct/DIP/BioGRID) [PMID 20498094, 20953179, 30021884]; H4C15 (IntAct/DIP/BioGRID) [PMID 20498094, 20953179, 30021884]; H4C16 (IntAct/DIP/BioGRID) [PMID 20498094, 20953179, 30021884]; H4C2 (IntAct/DIP/BioGRID) [PMID 20498094, 20953179, 30021884]; H4C3 (IntAct/DIP/BioGRID) [PMID 20498094, 20953179, 30021884]; H4C4 (IntAct/DIP/BioGRID) [PMID 20498094, 20953179, 30021884]; H4C5 (IntAct/DIP/BioGRID) [PMID 20498094, 20953179, 30021884]; H4C6 (IntAct/DIP/BioGRID) [PMID 20498094, 20953179, 30021884]; H4C8 (IntAct/DIP/BioGRID) [PMID 20498094, 20953179, 30021884]; H4C9 (IntAct/DIP/BioGRID) [PMID 20498094, 20953179, 30021884]; HAT1 (BioGRID) [PMID 20953179, 23281010].
H3-4 interacts with HBB (BIND) [PMID 15494311]; HBE1 (BIND) [PMID 15494311]; HDAC1 (BioGRID) [PMID 12700765, 20850016]; HDAC2 (BioGRID) [PMID 12700765]; HDAC5 (BioGRID) [PMID 21081666]; HDAC7 (BIND) [PMID 16025112]; HDAC8 (BioGRID/HPRD) [PMID 10926844, 21499270]; HERC2 (BioGRID) [PMID 29511261]; HERPUD2 (BioGRID) [PMID 20943666]; HESX1 (BIND) [PMID 15619633, 16025112]; HEXD (IntAct/BioGRID) [PMID 30021884]; HIRIP3 (HPRD) [PMID 9710638]; HLA-DOA (IntAct/BioGRID) [PMID 30021884]; HMGA1 (IntAct/BioGRID) [PMID 30021884]; HMGN1 (BIND) [PMID 15680324]; HMGN2 (IntAct/BioGRID) [PMID 30021884]; HMGXB4 (BioGRID) [PMID 20850016]; HMOX1 (BIND) [PMID 15680324]; HNRNPA1 (BioGRID) [PMID 20850016]; HNRNPA2B1 (BioGRID) [PMID 20850016]; HNRNPAB (BioGRID) [PMID 20850016]; HNRNPK (BioGRID) [PMID 20850016]; HNRNPL (BioGRID) [PMID 20850016]; HNRNPR (BioGRID) [PMID 20850016]; HNRNPU (IntAct/BioGRID) [PMID 30021884].
H3-4 interacts with HOOK1 (IntAct/BioGRID) [PMID 30021884]; HOXC10 (BIND) [PMID 16025112]; HOXC8 (BIND) [PMID 16025112]; HPF1 (BioGRID) [PMID 27067600, 28190768]; HSP90AA1 (BioGRID) [PMID 20953179]; HSPA7 (IntAct/BioGRID) [PMID 30021884]; HSPA8 (BioGRID) [PMID 20953179]; HSPB3 (IntAct/BioGRID) [PMID 30021884]; ICAM1 (BioGRID) [PMID 23463506]; IFNAR1 (BIND) [PMID 15680324]; IFNGR2 (BIND) [PMID 15680324]; IGF2 (BIND) [PMID 15494311]; IGF2-AS (BIND) [PMID 15494311]; IGFBP6 (BIND) [PMID 16025112]; IGSF8 (BioGRID) [PMID 23463506]; IL10RB (BIND) [PMID 15680324]; ING2 (BioGRID) [PMID 20953165, 22595675]; ING4 (BioGRID) [PMID 17157298, 20953165]; IPO4 (BioGRID) [PMID 20953179]; IPO8 (BIND) [PMID 16025112]; IQCD (IntAct/BioGRID) [PMID 30021884]; IRAK1 (BioGRID) [PMID 18276832]; ITGA4 (BioGRID) [PMID 22623428]; ITGAX (BIND) [PMID 16025112]; ITSN1 (BIND) [PMID 15680324].
H3-4 interacts with JADE2 (BioGRID) [PMID 23281010]; JADE3 (BioGRID) [PMID 23281010]; JAK1 (BioGRID) [PMID 21151131]; JAK2 (BioGRID) [PMID 19783980]; JPH2 (IntAct/BioGRID) [PMID 30021884]; JUN (IntAct) [PMID 25609649]; KAT2A (BioGRID) [PMID 8684459, 20850016]; KAT2B (BioGRID) [PMID 8684459, 11163245]; KAT5 (BioGRID) [PMID 19783983]; KAT6A (BioGRID) [PMID 22713874, 23063713, 23431171]; KAT6B (BioGRID) [PMID 23063713]; KCNAB1 (BIND) [PMID 15619633, 16025112]; KCNJ15 (BIND) [PMID 15680324]; KDM1A (BIND/IntAct/HPRD) [PMID 15620353, 17537733]; KDM1B (BioGRID) [PMID 25773598]; KDM2A (BioGRID) [PMID 16362057]; KDM3B (BioGRID) [PMID 22615488]; KDM4A (IntAct) [PMID 17567753]; KDM5A (BioGRID) [PMID 20850016]; KDM5D (BioGRID) [PMID 17320162]; KDM6A (BioGRID) [PMID 17761849]; KIF21A (IntAct/BioGRID) [PMID 30021884]; KIF22 (IntAct/BioGRID) [PMID 30021884]; KIF2A (BioGRID) [PMID 23281010]; KIF2C (BioGRID) [PMID 23281010].
H3-4 interacts with KMT2A (BioGRID) [PMID 21030982, 21124902, 21135039, 26324722, 28182322]; KMT2C (BioGRID) [PMID 26324722]; KPNA1 (HPRD) [PMID 11824786]; KPNA5 (IntAct) [PMID 22810585]; KRT6B (BIND) [PMID 16025112]; KRT8 (BIND) [PMID 16025112]; KRTAP6-3 (BIND) [PMID 15680324]; L3MBTL2 (BioGRID) [PMID 21596310]; LBR (IntAct/BioGRID) [PMID 30021884]; LCA5L (BIND) [PMID 15680324]; LINC00479 (BIND) [PMID 15680324]; LINC01556 (IntAct/BioGRID) [PMID 30021884]; LIPH (IntAct/BioGRID) [PMID 30021884]; LMO1 (BIND) [PMID 15494311]; LRBA (BIND) [PMID 15494311]; LRIF1 (BioGRID) [PMID 20850016]; LRWD1 (BioGRID) [PMID 20850016]; LTF (BIND) [PMID 15619633, 16025112]; LUC7L (BIND) [PMID 16025112]; LUZP4 (BioGRID) [PMID 25662211]; MACROH2A1 (BioGRID) [PMID 25306110]; MAGOH (IntAct/BioGRID) [PMID 23084401]; MALSU1 (IntAct/BioGRID) [PMID 30021884]; MANF (BIND) [PMID 15619633, 16025112]; MAPKAPK3 (BIND) [PMID 15619633, 16025112].
H3-4 interacts with MARS1 (BIND) [PMID 16025112]; MBD3 (BioGRID) [PMID 23281010]; MCM2 (BioGRID/HPRD) [PMID 8798650, 25963833]; MCM3 (HPRD) [PMID 8798650]; MCM4 (HPRD) [PMID 8798650]; MCM5 (BioGRID/HPRD) [PMID 8798650, 25963833]; MCM6 (HPRD) [PMID 8798650]; MCM7 (BioGRID/HPRD) [PMID 8798650, 20953179]; MDM2 (BIND/BioGRID) [PMID 15546622, 16025112, 20588255]; MED13 (BIND) [PMID 15494311]; MEF2A (IntAct/BioGRID) [PMID 25609649]; MEN1 (BIND/BioGRID) [PMID 14992727, 15494311]; METAP2 (BIND) [PMID 16025112]; MGA (BioGRID) [PMID 20850016]; MGMT (BioGRID) [PMID 16226712]; MIER1 (BioGRID) [PMID 20850016]; MIS18A (BIND) [PMID 15680324]; MKRN2 (BIND) [PMID 15619633, 16025112]; MLH1 (BIND) [PMID 15619633, 16025112]; MLLT1 (BIND/BioGRID) [PMID 15856011]; MME (BIND) [PMID 15619633, 16025112]; MMP1 (BIND) [PMID 15494311]; MMP2 (BIND) [PMID 16025112]; MMS22L (BioGRID) [PMID 21055984]; MORC2 (BIND) [PMID 15680324].
H3-4 interacts with MORF4L1 (BioGRID) [PMID 20850016]; MPG (BIND) [PMID 16025112]; MRE11 (IntAct/BioGRID) [PMID 25823024, 30021884]; MRPL23 (BIND) [PMID 15494311]; MSL3 (BioGRID) [PMID 20943666]; MT2A (BIND) [PMID 16025112]; MT3 (BIND) [PMID 16025112]; MTA1 (BioGRID) [PMID 23281010]; MTA2 (BioGRID) [PMID 23281010]; MVP (BIND) [PMID 16025112]; MYB (BioGRID) [PMID 29954426]; MYC (BioGRID) [PMID 32140074]; MYLK2 (IntAct/BioGRID) [PMID 31980649]; NAB2 (BIND) [PMID 16025112]; NAP1L4 (BioGRID/HPRD) [PMID 9325046]; NASP (IntAct/BioGRID) [PMID 32296183]; NBN (BioGRID) [PMID 25823024]; NCAM1 (BIND) [PMID 15494311]; NCAM2 (BIND) [PMID 15680324]; NCKAP1L (IntAct/BioGRID) [PMID 30021884]; NCL (IntAct/BioGRID) [PMID 20850016, 30021884]; NCOA2 (BioGRID) [PMID 14747462]; NCOA3 (BioGRID) [PMID 11163245, 14747462]; NCOA4 (BIND) [PMID 15870692]; NCOR2 (BIND) [PMID 16025112].
H3-4 interacts with NEK1 (BIND) [PMID 15494311]; NFATC1 (IntAct/BioGRID) [PMID 25609649]; NOC2L (BioGRID) [PMID 16322561]; NONO (BioGRID) [PMID 20850016]; NOP2 (IntAct/BioGRID) [PMID 30021884]; NPM1 (BioGRID/HPRD) [PMID 11602260, 30532072]; NPRL3 (BIND) [PMID 16025112]; NRIP1 (BIND) [PMID 15680324]; NSD1 (BioGRID) [PMID 24412544]; NSD2 (BioGRID) [PMID 20850016, 23269674]; NSD3 (BioGRID) [PMID 23269674]; NTRK1 (BIND) [PMID 15870692]; NTS (BIND) [PMID 16025112]; NUDCD2 (BioGRID) [PMID 32665550]; NUP50 (IntAct/BioGRID) [PMID 30021884]; NUP98 (BIND/IntAct/BioGRID) [PMID 15494311, 30021884]; NUPR1 (BIND) [PMID 16025112]; ORC2 (BioGRID) [PMID 20850016]; ORC3 (BioGRID) [PMID 20850016]; ORC4 (BioGRID) [PMID 20850016]; ORC5 (BioGRID) [PMID 20850016]; OTUD6B (IntAct/BioGRID) [PMID 30021884]; PADI4 (BIND) [PMID 15345777]; PAFAH1B1 (BioGRID) [PMID 37689310]; PARP1 (BioGRID) [PMID 28190768].
H3-4 interacts with PARP2 (BioGRID) [PMID 28190768]; PAXBP1 (BIND) [PMID 15680324]; PBRM1 (BioGRID) [PMID 17320048]; PC (BIND) [PMID 15494311]; PCGF6 (BioGRID) [PMID 20850016]; PDGFC (BIND) [PMID 15494311]; PDHA1 (IntAct/BioGRID) [PMID 29128334]; PFDN5 (BIND) [PMID 16025112]; PGAP6 (BIND) [PMID 16025112]; PGR (BIND) [PMID 15019994]; PHC2 (BioGRID) [PMID 20850016]; PHC3 (BioGRID) [PMID 20850016]; PHF1 (BioGRID) [PMID 23273982]; PHF12 (BioGRID) [PMID 20850016]; PHF2 (BioGRID) [PMID 20953165]; PHF21A (BioGRID) [PMID 20953165]; PHF3 (IntAct/BioGRID) [PMID 30021884]; PHF7 (BioGRID) [PMID 22595675]; PHF8 (BioGRID) [PMID 20850016, 20953165, 21029866]; PHRF1 (BioGRID) [PMID 25855964]; PIDD1 (IntAct/BioGRID) [PMID 30021884]; PIH1D1 (IntAct/BioGRID) [PMID 30021884]; PIK3R4 (IntAct) [PMID 30021884]; PIM1 (HPRD) [PMID 17643117]; PISD (BIND) [PMID 15680324].
H3-4 interacts with PKD1 (BIND) [PMID 16025112]; PKD2 (BIND) [PMID 15494311]; PLA2G4F (IntAct/BioGRID) [PMID 30021884]; PLEC (IntAct/BioGRID) [PMID 30021884]; PLEKHA5 (IntAct/BioGRID) [PMID 30021884]; PLEKHB1 (BIND) [PMID 15494311]; PML (BioGRID) [PMID 30532072]; POGZ (BioGRID) [PMID 20850016]; POLK (IntAct/BioGRID) [PMID 30021884]; POLR3F (IntAct/BioGRID) [PMID 30021884]; POLR3K (BIND) [PMID 16025112]; POPDC2 (BIND) [PMID 15619633, 16025112]; PPARA (BIND) [PMID 15680324]; PPIB (BioGRID) [PMID 20850016]; PPM1G (BioGRID) [PMID 23281010]; PPP4R3A (IntAct/BioGRID) [PMID 30021884]; PRAME (BioGRID) [PMID 23460923]; PRCP (BIND) [PMID 15494311]; PRDM16 (IntAct/BioGRID) [PMID 30021884]; PRDM2 (BioGRID/HPRD) [PMID 14633678, 18082620]; PRKCA (BioGRID) [PMID 9716497]; PRKCH (IntAct/BioGRID) [PMID 30021884]; PRMT5 (BioGRID) [PMID 25713080]; PRRC2C (IntAct/BioGRID) [PMID 30021884]; PRSS8 (BIND) [PMID 16025112].
H3-4 interacts with PSMB10 (IntAct/BioGRID) [PMID 30021884]; PSMC5 (BioGRID) [PMID 18662994]; PSMG1 (BIND) [PMID 15680324]; PTBP1 (BioGRID) [PMID 20850016]; PTMA (HPRD) [PMID 11310559]; PTPN13 (BIND) [PMID 15494311]; PTPRG (BIND) [PMID 15619633, 16025112]; PXK (BIND) [PMID 15619633, 16025112]; PYGM (BIND) [PMID 15494311]; RAB11FIP2 (IntAct/BioGRID) [PMID 30021884]; RAD50 (BioGRID) [PMID 25823024]; RAD51B (BIND) [PMID 14595808]; RAD51D (IntAct/BioGRID) [PMID 30021884]; RAG1 (BioGRID) [PMID 20122409]; RALBP1 (IntAct/BioGRID) [PMID 31980649]; RAN (IntAct/BioGRID) [PMID 30021884]; RAPGEF2 (IntAct/BioGRID) [PMID 30021884]; RARA (BioGRID) [PMID 11602260, 30532072]; RARB (BIND) [PMID 15619633, 16025112]; RASAL1 (BIND) [PMID 16025112]; RASGRP2 (BIND) [PMID 15494311]; RBBP4 (BioGRID) [PMID 20850016, 20953179, 23281010]; RBBP5 (BioGRID) [PMID 21124902]; RBBP7 (BioGRID) [PMID 15601853, 20953179, 23281010]; RBL1 (BIND) [PMID 15494311].
H3-4 interacts with RBM39 (BioGRID) [PMID 28302793]; RBMS3 (BIND) [PMID 15619633, 16025112]; RBP5 (BioGRID) [PMID 24793694]; RBSN (BIND) [PMID 15619633, 16025112]; RCOR1 (IntAct/BioGRID) [PMID 12700765, 17537733]; RECQL4 (BioGRID) [PMID 29229926]; RELA (BIND) [PMID 15494311]; REPS2 (IntAct/BioGRID) [PMID 30021884]; REXO1 (IntAct/BioGRID) [PMID 30021884]; RFC1 (BIND) [PMID 15494311]; RHBDF1 (BIND) [PMID 16025112]; RHOH (IntAct/BioGRID) [PMID 30021884]; RING1 (BioGRID) [PMID 20850016]; RIOK1 (BioGRID) [PMID 21081503]; RIPPLY1 (IntAct/BioGRID) [PMID 32296183]; RNF2 (BioGRID) [PMID 20850016, 21596310]; RPL23 (IntAct/BioGRID) [PMID 30021884]; RPL23A (BIND) [PMID 15619633, 16025112]; RPS27A (BioGRID) [PMID 30021884]; RPS6KA3 (IntAct/BioGRID/HPRD) [PMID 10436156, 31980649]; RPS6KA5 (HPRD) [PMID 12773393]; RREB1 (BioGRID) [PMID 12700765]; RRM1 (BIND) [PMID 15494311]; SAP30 (HPRD) [PMID 9651585]; SCHIP1 (BIND) [PMID 15619633, 16025112].
H3-4 interacts with SEC11A (IntAct/BioGRID) [PMID 30021884]; SET (BioGRID/HPRD) [PMID 11163245]; SETD2 (BioGRID) [PMID 24412544]; SETD7 (BioGRID/HPRD) [PMID 12389038, 21273441, 25042802]; SETDB1 (HPRD) [PMID 11959841]; SF1 (BIND) [PMID 15494311]; SFI1 (BIND) [PMID 15680324]; SFMBT1 (IntAct) [PMID 17599839]; SFPQ (BioGRID) [PMID 20850016]; SGF29 (BioGRID) [PMID 20850016]; SHQ1 (BIND) [PMID 15619633, 16025112]; SIN3A (BioGRID) [PMID 20850016]; SIN3B (BioGRID) [PMID 20850016]; SIRT1 (BIND) [PMID 15469825]; SLC1A2 (BIND) [PMID 15494311]; SLC37A1 (BIND) [PMID 15680324]; SLC3A2 (BIND) [PMID 15494311]; SLC4A11 (IntAct/BioGRID) [PMID 30021884]; SLC6A5 (BIND) [PMID 15494311]; SMARCA4 (IntAct) [PMID 20224553]; SMN1 (BioGRID) [PMID 21172665]; SMN2 (BioGRID) [PMID 21172665]; SMNDC1 (BioGRID) [PMID 21172665]; SMYD3 (BioGRID) [PMID 15235609]; SMYD4 (IntAct/BioGRID) [PMID 30021884].
H3-4 interacts with SNAP29 (BIND) [PMID 15680324]; SNRPF (BIND) [PMID 16025112]; SOAT2 (BIND) [PMID 16025112]; SOD1 (BIND) [PMID 15680324]; SP1 (BIND) [PMID 16025112]; SPACA9 (IntAct/BioGRID) [PMID 30021884]; SPDL1 (BioGRID) [PMID 30258100]; SPI1 (BIND) [PMID 15494311]; SPON1 (HPRD) [PMID 14594813]; SPTA1 (IntAct/BioGRID) [PMID 30021884]; SSR3 (BIND) [PMID 15619633, 16025112]; SUPT20H (BioGRID) [PMID 20850016]; SUPT3H (BioGRID) [PMID 20850016]; SUSD2 (BIND) [PMID 15680324]; SUV39H1 (HPRD) [PMID 16858404]; SUZ12 (BioGRID) [PMID 21029866]; SVIL (IntAct/BioGRID) [PMID 30021884]; SYNJ1 (BIND) [PMID 15680324]; SYT8 (BIND) [PMID 15494311]; TADA1 (BioGRID) [PMID 20850016]; TADA3 (BIND/BioGRID) [PMID 15619633, 16025112, 20850016]; TAF1 (BioGRID/HPRD) [PMID 8980232, 17884155, 20850016]; TAF10 (BioGRID) [PMID 17884155, 20850016]; TAF11 (BioGRID) [PMID 17884155, 20850016]; TAF12 (BioGRID) [PMID 17884155, 20850016].
H3-4 interacts with TAF13 (BioGRID) [PMID 17884155, 20850016]; TAF15 (BioGRID) [PMID 20850016]; TAF1A (BioGRID) [PMID 11163245]; TAF1B (BioGRID) [PMID 17884155]; TAF2 (BioGRID) [PMID 17884155, 20850016]; TAF3 (BioGRID) [PMID 17884155, 20850016, 20953165]; TAF4 (BioGRID) [PMID 17884155, 20850016]; TAF4B (BioGRID) [PMID 17884155, 20850016]; TAF5 (BioGRID) [PMID 17884155, 20850016, 20953165]; TAF5L (BioGRID) [PMID 20850016]; TAF6 (BioGRID) [PMID 17884155, 20850016, 20953165]; TAF6L (BioGRID) [PMID 20850016]; TAF7 (BioGRID) [PMID 17884155, 20850016]; TAF8 (BioGRID) [PMID 17884155, 20850016]; TAF9 (BioGRID) [PMID 17884155, 20850016]; TAF9B (BioGRID) [PMID 17884155, 20850016]; TAFAZZIN (IntAct/BioGRID) [PMID 30021884]; TBC1D1 (BIND) [PMID 15494311]; TBC1D28 (IntAct/BioGRID) [PMID 30021884]; TBC1D4 (IntAct/BioGRID) [PMID 30021884]; TBP (BioGRID) [PMID 20850016]; TBX3 (BIND) [PMID 16025112]; TCF19 (BioGRID) [PMID 29042441]; TCN1 (BIND) [PMID 15494311]; TDRD3 (BioGRID) [PMID 21172665].
H3-4 interacts with TELO2 (BIND) [PMID 16025112]; TFF1 (BIND) [PMID 15019994, 15680324]; TGFBR2 (BIND) [PMID 15619633, 16025112]; TGIF2 (IntAct/BioGRID) [PMID 30021884]; TGM2 (BioGRID) [PMID 20665636]; THSD7B (IntAct/BioGRID) [PMID 30021884]; TIMP3 (BIND) [PMID 15680324]; TM4SF4 (BIND) [PMID 15619633, 16025112]; TMEM41B (BIND) [PMID 15494311]; TMEM50B (BIND) [PMID 15680324]; TNFRSF1A (IntAct) [PMID 14743216]; TNNT3 (IntAct/BioGRID) [PMID 30021884]; TNRC6A (BIND/BioGRID) [PMID 16025112, 28813667]; TOM1 (BIND) [PMID 15680324]; TONSL (BioGRID) [PMID 21055984]; TOP2A (IntAct/BioGRID) [PMID 30021884]; TOPBP1 (BIND) [PMID 15619633, 16025112]; TPD52L3 (IntAct/BioGRID) [PMID 30021884]; TREX1 (BIND) [PMID 15619633, 16025112]; TRIM28 (BioGRID) [PMID 23645696]; TRIM37 (BioGRID) [PMID 25470042]; TRIM5 (BIND) [PMID 15494311]; TRIM6 (BIND) [PMID 15494311]; TRIM67 (BioGRID) [PMID 36215168]; TRPM1 (IntAct/BioGRID) [PMID 30021884].
H3-4 interacts with TRPM7 (BioGRID) [PMID 14594813]; TSPAN32 (BIND) [PMID 15494311]; TSPO (BIND) [PMID 15680324]; TSPYL4 (IntAct/BioGRID) [PMID 30021884]; TTC17 (IntAct/BioGRID) [PMID 30021884]; UBA52 (IntAct/BioGRID) [PMID 30021884]; UBB (BioGRID) [PMID 30021884]; UBC (BioGRID) [PMID 30021884]; UBE2I (BIND) [PMID 16025112]; UHRF1 (BioGRID) [PMID 22100450, 23161542, 23281010, 23752590, 24813945, 26065575 and 3 more]; URB1 (BIND) [PMID 15680324]; URB1-AS1 (BIND) [PMID 15680324]; USF3 (IntAct/BioGRID) [PMID 30021884]; USH1C (IntAct/BioGRID) [PMID 30021884]; USP19 (IntAct/BioGRID) [PMID 30021884]; UVRAG (BIND) [PMID 15494311]; VCAM1 (IntAct) [PMID 22623428]; VHL (BIND) [PMID 15619633, 16025112]; VPS13B (IntAct/BioGRID) [PMID 30021884]; VRK1 (IntAct/BioGRID) [PMID 26068304, 29340707]; VWF (IntAct/BioGRID) [PMID 30021884]; WDR19 (BIND) [PMID 15494311]; WDR5 (BioGRID) [PMID 21124902, 21135039, 24788516, 24793694]; WDTC1 (BioGRID) [PMID 27113764]; WEE1 (BIND) [PMID 15494311].
H3-4 interacts with WNK1 (BIND) [PMID 16025112]; WWP2 (BIND) [PMID 16025112]; XBP1 (BIND) [PMID 15680324]; XRCC6 (BIND) [PMID 15680324]; YEATS4 (BioGRID) [PMID 29463709]; YWHAH (BIND) [PMID 15680324]; YY1 (IntAct/BioGRID) [PMID 30021884]; ZC3H8 (IntAct/BioGRID) [PMID 30021884]; ZMYM4 (BioGRID) [PMID 20850016]; ZMYND11 (BioGRID) [PMID 24675531, 25263594]; ZNF217 (BioGRID) [PMID 12700765]; ZNF22-AS1 (IntAct/BioGRID) [PMID 30021884]; ZNF267 (BIND) [PMID 16025112]; ZNF395 (IntAct/BioGRID) [PMID 30021884]; ZNF516 (BioGRID) [PMID 12700765]; ZNF674 (IntAct/BioGRID) [PMID 30021884]; ZNF746 (BioGRID) [PMID 25315684]; ZNF800 (IntAct/BioGRID) [PMID 30021884]; ZPR1 (BIND) [PMID 15494311].
H3-4 is affected by double-stranded DNA (IntAct) [PMID 14681455, 20498094].
H3-4 is in a complex with H2AC4 (IntAct) [PMID 14681455, 20498094]; H2AC8 (IntAct) [PMID 14681455, 20498094]; H2BC11 (IntAct) [PMID 14681455, 20498094]; H4C1 (IntAct) [PMID 14681455, 20498094]; H4C11 (IntAct) [PMID 14681455, 20498094]; H4C12 (IntAct) [PMID 14681455, 20498094]; H4C13 (IntAct) [PMID 14681455, 20498094]; H4C14 (IntAct) [PMID 14681455, 20498094]; H4C15 (IntAct) [PMID 14681455, 20498094]; H4C16 (IntAct) [PMID 14681455, 20498094]; H4C2 (IntAct) [PMID 14681455, 20498094]; H4C3 (IntAct) [PMID 14681455, 20498094]; H4C4 (IntAct) [PMID 14681455, 20498094]; H4C5 (IntAct) [PMID 14681455, 20498094]; H4C6 (IntAct) [PMID 14681455, 20498094]; H4C8 (IntAct) [PMID 14681455, 20498094]; H4C9 (IntAct) [PMID 14681455, 20498094].